Gene set: malignant pleural mesothelioma
Species: Homo sapiens
Database: Harmonizome dataset DISEASES Text-mining Gene-Disease Association Evidence Scores
Description: A pleural cancer that has_material_basis_in mesothelium cells. (Human Disease Ontology, DOID_7474)
Set type: disease
Association: gene-disease associations from automated text-mining of biomedical literature
Measurement: association by text-mining

Genes (210):
MSLN, CALB2, TYMS, SPP1, KAZALD1, GART, FPGS, CDC50B, BIRC5, SMUG1, CCAR1, DDX39A, KRT5, ERCC1, WT1, AKT1, EGFR, COBLL1, PTGER4, MYL6B, MAPK13, ANKRD11, DHFR, SLC7A14, SULF1,
MIR1273D, BCL2L1, TP53, MARS1, TUSC2, NF2, ILK, CAPS, PDPN, MTOR, SEMA6D, CASP3, ALDH1A3, CDKN2A, SP1, TRIP6, MYO18B, EEF1B2, CLNS1A, NFRKB, TAP1, THBD, OXA1L, BAX, PUF60,
PDYN, TM4SF1, CD86, VEGFA, ASS1, PDGFRB, PPP1R15A, AGGF1, SLC5A7, TENM2, XAF1, IL2, CLDN15, TOP2A, TNIP1, GOLIM4, RASSF1, DVL1, PTEN, NDC80, CD274, KAT7, TNS1, SLC2A1, ITLN1,
EIF4A2, INCENP, RARRES1, IL4R, WAC, EIF4EBP1, RTN4R, PEA15, MAL2, ACTG2, BIRC7, NME1, XIAP, MCAM, BAP1, SLC46A1, ESR2, SMO, PLXNA1, ZIC1, CDKN1B, TNFSF10, EFNB2, MAD2L1P1, BST1,
SOCS1, CD34, SEMA3C, ACTR1A, CASP8, DVL3, CCNB1, BIRC3, EEF1A1, MCM2, MAD2L1, EMX2, HAPLN1, FGFR1, IL32, TPM4, ABCG2, CAV1, CCND1, MAPK3, NME1-NME2, CDKN1A, NFKB1, ALDH1A2, MIR145,
DNMT3B, CUL4A, CMA1, EFEMP2, GLI1, LPAR2, DPP10, EPCAM, RASSF5, CD44, HAT1, KDR, CDKN2B, NME2, TICAM2, MCM7, NT5C2, FUT2, EPHA2, CASP9, NRP2, ARHGDIA, FNDC3A, MYL3, USP9X,
STAT3, NKX2-1, MMP14, NDUFS7, GSTA2, GSTA4, RAB1A, IGFBP4, BIRC2, PDPK1, SFRP1, HHIP, SSTR4, RAD21, CHRNA4, TPBG, ZEB1, CDH1, TXN, FGF2, LGALS3, RAD23B, HGF, MTHFD1, HRK,
SLC7A5, HDAC9, TNNT1, POSTN, IFITM1, FOXP3, SHANK3, CD1D, MIR214, KEL, MIR192, ALDOA, SLC16A4, NKX6-2, ASAH1, INVS, IRF6, SLC16A3, SDC1, PTPN1, C19orf48P, SFRP5, CSF1R, MAPKAPK2, DIABLO,
GABARAP, GGH, FXYD1, INTS11, CD46, SRC, SPHK2, ITGA3, CD68, PTPRC
